Set: arf4
Organism: Homo sapiens
Source: Harmonizome dataset GeneRIF Biological Term Annotations
Set type: biological term
Association: gene-biological term associations from literature-supported statements describing functions of genes
Measurement: association by literature curation
ADP-ribosylation factor 4. This gene is a member of the human ARF gene family whose members encode small guanine nucleotide-binding proteins that stimulate the ADP-ribosyltransferase activity of cholera toxin and play a role in vesicular trafficking and as activators of phospholipase D. The gene products include 5 ARF proteins and 11 ARF-like proteins and constitute one family of the RAS superfamily. The ARF proteins are categorized as class I, class II and class III; this gene is a class II member. The members of each class share a common gene organization. The ARF4 gene spans approximately 12kb and contains six exons and five introns. This gene is the most divergent member of the human ARFs. Conflicting map positions at 3p14 or 3p21 have been reported for this gene. [provided by RefSeq, Jul 2008] (NCBI Entrez Gene Database, 378)

Genes (6):
- CREB3 (cAMP responsive element binding protein 3)
- ARF5 (ARF GTPase 5)
- ARF4 (ARF GTPase 4)
- EGFR (epidermal growth factor receptor)
- ATF4 (activating transcription factor 4)
- ARF1 (ARF GTPase 1)
